Organism: Homo sapiens
Source: Enrichr library Rare Diseases AutoRIF ARCHS4 Predictions
Set type: genes associated with a disease
Resource: https://amp.pharm.mssm.edu/geneshot/

Genes (200):
ABCC1, ABCD1, ABTB2, ACIN1, ACTN4, ADAR, ADIPOR2, AKT1, AKT1S1, ANAPC2, ANKRD52, APH1A, ARFGEF2, ARHGEF11, ATP13A3, ATXN1L, ATXN2L, B4GALT5, BAG6, BCL3, BLTP2, CALR, CANT1, CAPN15, CARM1,
CCAR2, CEBPB, CENPB, CERS2, CHMP4B, CLTC, CLUH, CMTR1, CNOT1, CPSF7, CTNND1, DHX37, DHX38, DIDO1, DLST, DNM2, DOT1L, DVL3, EIF3B, EIF4G1, EPOP, ERF, ERGIC1, ESRP2, ETF1,
F11R, FAM120A, FBRS, FBXL19, FLII, FOSL2, FURIN, GAA, GAK, GANAB, GATAD2A, GCN1, GPR107, GRAMD1A, GRINA, GTF3C1, HCFC1, HDGF, HDLBP, HELZ2, HIRA, HNRNPL, HNRNPU, HNRNPUL1, HTT,
HUWE1, ICAM1, IER3, IGF2R, INCENP, INF2, INPPL1, INTS1, IPO7, IRAK1, ISY1-RAB43, KDM2A, KDM5C, KHNYN, KHSRP, LAMP1, LARP1, LASP1, LMNB1, LMNB2, LRP5, LRRC59, LSR, MAPKAPK2, MED13,
MGAT4B, MLEC, MOGS, MYH9, MYO1E, MYO9B, NACC1, NCOR2, NECTIN2, NFKB1, NFKB2, NOMO1, NOP9, NPLOC4, NUP153, NUP205, OGFR, OSBP, P4HB, PACSIN2, PCNX3, PES1, PFKFB3, PHRF1, PI4K2B,
PIEZO1, PIM3, PIP5K1A, PLCB3, PLXNB2, POM121, PPIF, PPP6R1, PRKDC, PRPF19, PRPF8, PRRC2A, PSMD3, PTBP1, PTPN1, RAB35, RAB5C, RAD23B, RAPGEF1, RCC2, REXO1, RIPK1, RNF19B, RPTOR, RRBP1,
RTEL1, SBNO2, SCAF1, SDF4, SEC16A, SEC61A1, SENP3, SEPTIN9, SLC39A14, SLC39A7, SLC4A2, SLC7A1, SMARCD2, SMG5, SP1, SPSB1, SRC, SRCAP, STRN4, SUPT6H, SURF4, SZRD1, TAOK2, TATDN2, TCF20,
TICAM1, TJP2, TM9SF3, TMEM63B, TNIP1, TRAF7, TRAPPC10, TRIM25, TRIM28, TRIP10, TRIP12, TRRAP, U2AF2, UBE2Z, UBE3C, UBP1, UBR4, UBTF, UPF1, USP12, VAV2, WDR1, ZC3H12A, ZDHHC5, ZNRF2

Gene list: Breast cancer male
